Organism: Homo sapiens
Source: Human Phenotype Ontology gene annotations

Genes with this phenotype in their diseases (65):
- PIEZO2 (piezo type mechanosensitive ion channel component 2): arthrogryposis, distal, with impaired proprioception and touch (OMIM:617146)
- GIPC1 (GIPC PDZ domain containing family member 1): Oculopharyngodistal myopathy (ORPHA:98897, frequent)
- EBF3 (EBF transcription factor 3): hypotonia, ataxia, and delayed development syndrome (OMIM:617330, 1/8)
- NEB (nebulin): nemaline myopathy 2 (OMIM:256030, 11/17); Intermediate nemaline myopathy (ORPHA:171433, frequent)
- KCNK3 (potassium two pore domain channel subfamily K member 3): developmental delay with sleep apnea (OMIM:621402, 2/2)
- ITGA7 (integrin subunit alpha 7): Congenital fiber-type disproportion myopathy (ORPHA:2020, frequent)
- NOTCH2NLC (notch 2 N-terminal like C): Oculopharyngodistal myopathy (ORPHA:98897, frequent)
- SLC52A3 (solute carrier family 52 member 3): Brown-Vialetto-van Laere syndrome 1 (OMIM:211530)
- TPM3 (tropomyosin 3): Intermediate nemaline myopathy (ORPHA:171433, frequent); Congenital fiber-type disproportion myopathy (ORPHA:2020, frequent)
- CRELD1 (CRELD disulfide isomerase 1): Jeffries-Lakhani neurodevelopmental syndrome (OMIM:620771, 4/18)
- HOXB1 (homeobox B1): facial paresis, hereditary congenital, 3 (OMIM:614744)
- DPM2 (dolichyl-phosphate mannosyltransferase subunit 2, regulatory): Congenital muscular dystrophy with intellectual disability and severe epilepsy (ORPHA:329178, frequent); congenital muscular dystrophy with intellectual disability and severe epilepsy (OMIM:615042)
- GMPPB (GDP-mannose pyrophosphorylase B): muscular dystrophy-dystroglycanopathy type B14 (OMIM:615351)
- MYH7 (myosin heavy chain 7): myopathy, myosin storage, autosomal recessive (OMIM:255160, 1/3)
- DST (dystonin): congenital myopathy 29 (OMIM:621510, 3/6)
- DOT1L (DOT1 like histone lysine methyltransferase): Nil-Deshwar neurodevelopmental syndrome (OMIM:621265, 1/9)
- CCDC174 (coiled-coil domain containing 174): severe hypotonia-psychomotor developmental delay-strabismus-cardiac septal defect syndrome (OMIM:616816)
- SLC6A9 (solute carrier family 6 member 9): atypical glycine encephalopathy (OMIM:617301)
- ACTA1 (actin alpha 1, skeletal muscle): congenital myopathy 2a, typical, autosomal dominant (OMIM:161800); Intermediate nemaline myopathy (ORPHA:171433, frequent); Congenital fiber-type disproportion myopathy (ORPHA:2020, frequent)
- HACD1 (3-hydroxyacyl-CoA dehydratase 1): Congenital fiber-type disproportion myopathy (ORPHA:2020, frequent)
- TNPO2 (transportin 2): intellectual developmental disorder with hypotonia, impaired speech, and dysmorphic facies (OMIM:619556)
- SLC16A2 (solute carrier family 16 member 2): Allan-Herndon-Dudley syndrome (ORPHA:59, frequent)
- SELENON (selenoprotein N): Congenital fiber-type disproportion myopathy (ORPHA:2020, frequent)
- TNNT1 (troponin T1, slow skeletal type): nemaline myopathy 5C, autosomal dominant (OMIM:620389, 3/9)
- VAMP1 (vesicle associated membrane protein 1): myasthenic syndrome, congenital, 25, presynaptic (OMIM:618323)
- TAFAZZIN (tafazzin, phospholipid-lysophospholipid transacylase): Barth syndrome (OMIM:302060, 1/5)
- LRP12 (LDL receptor related protein 12): oculopharyngodistal myopathy 1 (OMIM:164310, 1/1); Oculopharyngodistal myopathy (ORPHA:98897, frequent)
- GLE1 (GLE1 RNA export mediator): lethal arthrogryposis-anterior horn cell disease syndrome (OMIM:611890)
- GFM2 (GTP dependent ribosome recycling factor mitochondrial GFM2): combined oxidative phosphorylation deficiency 39 (OMIM:618397); Combined oxidative phosphorylation defect type 39 (ORPHA:565624, occasional)
- SLC9A7 (solute carrier family 9 member A7): intellectual developmental disorder, X-linked 108 (OMIM:301024, 1/5)
- LAMA2 (laminin subunit alpha 2): Laminin subunit alpha 2-related congenital muscular dystrophy (ORPHA:258, occasional)
- TPM2 (tropomyosin 2): congenital myopathy 23 (OMIM:609285, 2/3); Congenital fiber-type disproportion myopathy (ORPHA:2020, frequent)
- PYROXD1 (pyridine nucleotide-disulphide oxidoreductase domain 1): myofibrillar myopathy 8 (OMIM:617258, 9/9)
- STAC3 (SH3 and cysteine rich domain 3): Native American myopathy (ORPHA:168572, very frequent); Bailey-Bloch congenital myopathy (OMIM:255995)
- TANGO2 (transport and golgi organization 2 homolog): recurrent metabolic encephalomyopathic crises-rhabdomyolysis-cardiac arrhythmia-intellectual disability syndrome (OMIM:616878, 4/4)
- RILPL1 (Rab interacting lysosomal protein like 1): Oculopharyngodistal myopathy (ORPHA:98897, frequent)
- NUTM2B-AS1 (NUTM2B antisense RNA 1): Oculopharyngodistal myopathy (ORPHA:98897, frequent)
- COL25A1 (collagen type XXV alpha 1 chain): Neurogenic arthrogryposis multiplex congenita (ORPHA:1143, occasional)
- SGCB (sarcoglycan beta): Beta-sarcoglycan-related limb-girdle muscular dystrophy R4 (ORPHA:119, frequent)
- ERGIC1 (endoplasmic reticulum-golgi intermediate compartment 1): Neurogenic arthrogryposis multiplex congenita (ORPHA:1143, occasional)
- MAP3K20 (mitogen-activated protein kinase kinase kinase 20): Congenital fiber-type disproportion myopathy (ORPHA:2020, frequent)
- PAN2 (poly(A) specific ribonuclease subunit PAN2): developmental delay with variable cardiac and renal congenital anomalies and dysmorphic facies (OMIM:621384, 1/1)
- DMXL2 (Dmx like 2): developmental and epileptic encephalopathy, 81 (OMIM:618663, 4/6)
- TBCK (TBC1 domain containing kinase): hypotonia, infantile, with psychomotor retardation and characteristic facies 3 (OMIM:616900, 1/6)
- MED16 (mediator complex subunit 16): Guillouet-Gordon syndrome (OMIM:621220, 1/19)
- KNSTRN (kinetochore localized astrin (SPAG5) binding protein): Combined immunodeficiency with facio-oculo-skeletal anomalies (ORPHA:221139, frequent)
- SCYL2 (SCY1 like pseudokinase 2): Neurogenic arthrogryposis multiplex congenita (ORPHA:1143, occasional)
- CERT1 (ceramide transporter 1): intellectual disability, autosomal dominant 34 (OMIM:616351, 1/3)
- KCNH1 (potassium voltage-gated channel subfamily H member 1): Temple-Baraitser syndrome (ORPHA:420561, frequent); Temple-Baraitser syndrome (OMIM:611816, 6/6)
- RYR1 (ryanodine receptor 1): congenital multicore myopathy with external ophthalmoplegia (OMIM:255320); Congenital multicore myopathy with external ophthalmoplegia (ORPHA:98905, frequent); Benign Samaritan congenital myopathy (ORPHA:324581, occasional); 2 more
- MYL2 (myosin light chain 2): Congenital fiber-type disproportion myopathy (ORPHA:2020, frequent)
- SPTBN4 (spectrin beta, non-erythrocytic 4): neurodevelopmental disorder with hypotonia, neuropathy, and deafness (OMIM:617519, 6/6)
- VPS41 (VPS41 subunit of HOPS complex): spinocerebellar ataxia, autosomal recessive 29 (OMIM:619389, 4/9)
- BCL11B (BCL11 transcription factor B): immunodeficiency 49 (OMIM:617237); intellectual developmental disorder with speech delay, dysmorphic facies, and t-cell abnormalities (OMIM:618092, 6/12)
- MYL1 (myosin light chain 1): congenital myopathy with reduced type 2 muscle fibers (OMIM:618414, 1/2)
- KLHL41 (kelch like family member 41): Intermediate nemaline myopathy (ORPHA:171433, frequent)
- SLC6A8 (solute carrier family 6 member 8): creatine transporter deficiency (OMIM:300352)
- ABCD3 (ATP binding cassette subfamily D member 3): Oculopharyngodistal myopathy (ORPHA:98897, frequent)
- MSTO1 (misato mitochondrial distribution and morphology regulator 1): mitochondrial myopathy-cerebellar ataxia-pigmentary retinopathy syndrome (OMIM:617675)
- MYH2 (myosin heavy chain 2): myopathy, proximal, and ophthalmoplegia (OMIM:605637, 1/1)
- PIK3CD (phosphatidylinositol-4,5-bisphosphate 3-kinase catalytic subunit delta): Combined immunodeficiency with facio-oculo-skeletal anomalies (ORPHA:221139, frequent)
- GOSR2 (golgi SNAP receptor complex member 2): muscular dystrophy, congenital, with or without seizures (OMIM:620166, 1/2)
- PTRH2 (peptidyl-tRNA hydrolase 2): neurologic, endocrine, and pancreatic disease, multisystem, infantile-onset 1 (OMIM:616263, 2/2)
- UBA1 (ubiquitin like modifier activating enzyme 1): Infantile-onset X-linked spinal muscular atrophy (ORPHA:1145, frequent); infantile-onset X-linked spinal muscular atrophy (OMIM:301830, 1/1)
- PURA (purine rich element binding protein A): PURA-related severe neonatal hypotonia-seizures-encephalopathy syndrome due to a point mutation (ORPHA:438216, frequent); PURA-related severe neonatal hypotonia-seizures-encephalopathy syndrome due to a point mutation (OMIM:616158, 6/11)

Phenotype: Myopathic facies
A facial appearance characteristic of myopathic conditions. The face appears expressionless with sunken cheeks, bilateral ptosis, and inability to elevate the corners of the mouth, due to muscle weakness.
Identifier: HP:0002058
Synonyms: Myopathic face; Myopathic facial appearance
Parent terms: is a Decreased facial expression
